GO term: cysteine-type deubiquitinase activity
Species: Dictyostelium discoideum
Database: Gene Ontology annotations
Description: An thiol-dependent isopeptidase activity that cleaves ubiquitin from a target protein to which it is conjugated.
Identifier: GO:0004843
Synonyms: thiol-dependent deubiquitinase; thiol-dependent ubiquitin-specific protease activity; thiol-dependent ubiquitinyl hydrolase activity
Parent terms: is a cysteine-type peptidase activity; is a deubiquitinase activity
Aspect: molecular function
Evidence codes: IBA biological aspect of ancestor; IDA direct assay; IEA electronic annotation; ISS sequence or structural similarity

Genes annotated directly (2):
- ubpA (UBP-type zinc finger-containing protein): enables, IDA PMID:9786928; IEA; IBA
- yod1 (C2H2-type zinc finger-containing protein): enables, IEA; ISS; IBA

Genes annotated directly: enables, IBA (4):
- DDB_G0267906 (OTU domain containin protein)
- DDB_G0277251 (hypothetical protein)
- DDB_G0279375 (OTU domain containin protein)
- DDB_G0284757 (OTU domain containin protein)

Genes annotated directly: enables, IEA; IBA (17):
DDB_G0274795 DDB_G0268872 DDB_G0285907 DDB_G0292046 usp12 DDB_G0274827 uch1 DDB_G0284381 DDB_G0275415 usp14 DDB_G0274207 ubpB DDB_G0271798 uch2 DDB_G0269646 usp7 DDB_G0270416

Genes annotated directly: enables, IEA (8):
- DDB_G0271348 (peptidase C19 family protein)
- DDB_G0274961 (hypothetical protein)
- DDB_G0282463 (carbohydrate-binding domain-containing protein)
- DDB_G0288689 (hypothetical protein)
- fam63A (DUF544 family protein)
- fam63B (DUF544 family protein)
- usp39 (SAP DNA-binding domain-containing protein)
- usp40 (peptidase C19 family protein)
